Organism: Homo sapiens
Source: Harmonizome dataset CCLE Cell Line Gene Mutation Profiles
Set type: cell line
Association: gene-cell line associations by mutation of gene in cell line
Measurement: gene mutation by hybrid capture sequencing

Genes (106):
CSPG4 FLI1 CARS1 HERC2 ADAM17 CHD1 DAPK1 ARID1A EIF4E TPR COL3A1 PIK3CB NFATC1 MALT1 RNASEL FGFR3 UNC13C ERBB3 IL1R1 RGL1 DIABLO ADAMTS19 MAP3K14 GRIA3 ILK
LRRK2 HNF1A MAP3K12 PAX3 MYBL2 TET2 PIGU BMP4 RPS6KL1 NEK3 NR3C1 TP53 SNX19 CREB3L2 FLT4 TGS1 GUCY2C VEGFC STK31 CTNNB1 IL6ST MAPKAPK3 RAC1 CLPTM1 GRK2
FMN2 CDH11 TRIM33 EP300 CLTCL1 HDAC4 NCOA3 NR1H2 LAMA1 MYH10 CEP43 PRKCE ALS2 EPHA5 MAML3 AKAP12 PTPRT CIT MARK1 GRB2 DNAH8 AKAP9 TLK1 CERT1 EWSR1
FN1 STK25 TRIM42 RPS6KA5 NCAM1 ADAM28 UBE3B UNC79 PIK3C2B MAP3K1 TSSK2 MSH3 ACVR2A CDC34 ANAPC5 HIF1A AXL AAK1 EPHA6 TEC MYD88 LRP1B ZNF608 CAMKK2 SMC2
KMT2A PRKDC CPNE5 MAPKBP1 CAD KLK7

Gene list: EJM
cell line derived from haematopoietic_and_lymphoid_tissue (Cancer Cell Line Encyclopedia)
